Organism: Macaca mulatta
Source: Gene Ontology annotations
Aspect: molecular function
Evidence codes: IEA electronic annotation

Genes annotated directly: enables, IEA (10):
CITED1, HDAC5, HDAC11, HDAC4, HDAC9, HDAC1, HDAC3, HDAC2, HDAC8, HDAC7

Further genes annotated to more specific terms (1):
SIRT1

GO term: histone deacetylase activity, hydrolytic mechanism
Catalysis of the reaction: H2O + N6-acetyl-L-lysyl-[histone] = acetate + L-lysyl-[histone].
Identifier: GO:0141221
Synonyms: histone deacetylase activity, NAD-independent
Parent terms: is a histone deacetylase activity; is a hydrolase activity, acting on carbon-nitrogen (but not peptide) bonds, in linear amides
Child terms with annotated genes: histone H4K16 deacetylase activity, hydrolytic mechanism (1); histone H4K12 deacetylase activity, hydrolytic mechanism (1)
